MP:0010867 abnormal bone trabecula morphology
Mus musculus, Enrichr library MGI Mammalian Phenotype 2017

Set type: genes associated with a phenotype

Genes (26):
Farp2, Pthlh, Tshr, Cebpb, Cyp19a1, Ptpn2, Klf10, Npr3, Pax8, Ager, Naca, Col1a1, Jak1, Cav1, Npr2, Tmem64, Nbr1, Hivep3, Socs2, Lrp5, Ccr2, Sbno2, Agtr2, Tmem119, Atf4,
Igf2
